Organism: Homo sapiens
Source: miEAA, NPInter mature

microRNAs (57):
- hsa-miR-381-3p
- hsa-miR-194-5p
- hsa-miR-3148
- hsa-miR-128-3p
- hsa-miR-877-3p
- hsa-miR-148b-3p
- hsa-miR-421
- hsa-miR-338-3p
- hsa-miR-548b-3p
- hsa-miR-548w
- hsa-miR-548h-5p
- hsa-miR-548n
- hsa-miR-450a-1-3p
- hsa-miR-30e-3p
- hsa-miR-668-3p
- hsa-miR-656-3p
- hsa-miR-615-3p
- hsa-miR-1236-3p
- hsa-miR-548a-5p
- hsa-miR-181a-3p
- hsa-miR-124-3p
- hsa-miR-27a-3p
- hsa-miR-548j-5p
- hsa-miR-892a
- hsa-miR-548d-3p
- hsa-miR-26b-3p
- hsa-miR-181d-5p
- hsa-miR-548q
- hsa-miR-223-3p
- hsa-miR-181c-3p
- hsa-miR-4277
- hsa-miR-4299
- hsa-miR-181b-5p
- hsa-miR-2052
- hsa-miR-935
- hsa-miR-4275
- hsa-miR-382-3p
- hsa-miR-300
- hsa-miR-30b-3p
- hsa-miR-548c-3p
- hsa-miR-27b-3p
- hsa-miR-551b-3p
- hsa-miR-548g-3p
- hsa-miR-548t-5p
- hsa-miR-26a-2-3p
- hsa-miR-30c-1-3p
- hsa-miR-3681-3p
- hsa-miR-30d-3p
- hsa-miR-3182
- hsa-miR-216a-3p
- hsa-miR-548i
- hsa-miR-597-5p
- hsa-miR-203a-3p
- hsa-miR-6504-5p
- hsa-miR-3064-5p
- hsa-miR-559
- hsa-miR-30a-3p

microRNA set: STAT1
